Organism: Homo sapiens
Source: miEAA, NPInter mature

microRNAs (5):
- hsa-miR-134-5p
- hsa-miR-137-3p
- hsa-miR-186-3p
- hsa-miR-3118
- hsa-miR-3140-3p

microRNA set: TMEM184A
